Organism: Homo sapiens
Source: ChEA3 tissue library, adipose
Content: genes co-expressed with the factor in samples of this tissue

Co-expressed genes (300):
ZNF33A, PDCD4, CCDC186, SH3YL1, TC2N, OFD1, ARFGEF3, DENND11, MGAT4A, ZNF24, DDX17, CD2AP, ZMYM6, OGT, ZNF84, MYSM1, CEP57, PAIP2B, THUMPD1, PELI2, SENP7, DMTF1, RBM26, SENP6, ZNF224,
NAA16, CCDC191, ITSN2, PEX1, PNISR, CCDC39, ZNF107, MBTD1, PAXBP1, CCNT2, ZNF655, FRA10AC1, ANGEL2, PPWD1, PCMTD1, SF3B1, BCLAF1, ZNF736, ZC3H11A, ZFP14, CPSF6, NKTR, NR5A2, ZNF441, YTHDC1,
TRAF5, RNPC3, PRP4K, KLF3, ZKSCAN8, ZNF326, ZNF182, MYO5C, NSD3, ZBTB44, TIA1, GRAMD1C, TTC14, DGKE, U2SURP, N4BP2L2, RBL2, SRSF11, DSC2, ZMAT1, ALG10B, ZNF354C, CEP95, CFAP44, FUBP1,
ZDHHC21, CEP120, RELCH, SREK1, IRAG2, ZNF700, RSRC2, RFC1, ZDHHC17, NR2C2, PARP8, KRIT1, AFTPH, KANSL1L, ERO1B, OGA, ANAPC4, MTUS1, TENT2, RESF1, PCMTD2, CRBN, TARBP1, ABCA5, RP11-488L18.4,
FBXO3, KDM3A, TASOR, USP48, SPATA13, SLK, RNF38, TRMT13, TACC1, RASA2, ZRANB2, CLEC2D, PIKFYVE, PCF11, METTL14, ZNF780B, RBM5, MFSD8, RMP64, KDM7A, GPRASP1, NUP107, ZNF25, ZNF136, ZNF197,
DDX46, CEP126, ZNF615, ATG2B, CEP290, BTAF1, UACA, ZNF75D, KTN1, MIS18BP1, XRN1, DENND6A, SECISBP2, CNTRL, RBM39, YTHDC2, CSDE1, ZNF621, CEP162, PRPF38B, MARF1, ARHGAP29, SLC25A36, REV1, APPL1,
CEP44, MATR3, HECA, PJA2, DNAJB14, HP1BP3, ATP8A1, WSB1, CTD-2245F17.3, THOC1, ARID4A, FSD1L, ATG14, POLI, LUC7L3, COL25A1, KLHDC1, LUC7L2, SMC5, AGTPBP1, SCAF11, PKN2, EFCAB14, PLEKHH2, PRSS16,
ANXA9, G2E3, ZMYND11, CEP112, SEPSECS, LY75, SMC3, SORBS2, DUSP16, TRMT10B, CEP135, MFSD6, ZNF160, ARHGAP19, PPM1A, ZNF280D, IRAK4, NPHP3, TENM1, ZNF662, WDFY2, NOL8, SLC7A2, UBXN4, PHF10,
SNRNP48, RCOR3, ERCC5, IL16, WDR19, CAST, ZNF514, SLC15A2, CCDC14, RBM25, SERPINB1, ZNF350, AGO4, CD46, UFL1, HCFC2, RRN3P1, BNIP2, ZBTB1, NRG4, RSBN1, CARF, FAM184A, SLC35A3, CALCOCO2,
TMEM161B, SH3D19, FOXJ3, WWP1, PIAS1, C2CD5, CREBZF, PRPF38A, CFAP70, KMT5B, KAT2B, DDX42, SLC25A27, PCM1, SMAD4, GOLGA8N, RBBP6, N4BP2L1, GIPC2, HNRNPDL, ZNF431, TPR, GABPA, GPBP1, MARCHF6,
ARGLU1, GVINP1, DPY19L2P1, USP47, ELK4, PAPOLA, FIGN, CILK1, GFI1, DPP8, CYBRD1, USP13, FBXL3, ZNF529, SP1, ALPK1, PUS10, GATAD1, ZNF540, ZNF507, CRYZL1, DYNC1LI2, ATOSA, ALG13, TBC1D15,
PPP4R3B, KSR1, PTPN2, MAP3K2, WAC, SGK3, BRWD3, RBAK, KLHL3, OXR1, CLK1, CREBRF, PGGT1B, FBXO38, ATF7IP2, MON2, DSG2, FHIP2A, PPP4R1L, GOLGA8B, ATF2, SPEF2, MASP2, NR2C1, SPTLC2

Transcription factor: ZNF33B (zinc finger protein 33B)
